positive regulation of phospholipid efflux
Sus scrofa, Gene Ontology annotations

Any process that activates or increases the frequency, rate or extent of phospholipid efflux.

Identifier: GO:1902995
Synonyms: positive regulation of phospholipid export; up regulation of phospholipid efflux; up regulation of phospholipid export; up-regulation of phospholipid efflux; up-regulation of phospholipid export; upregulation of phospholipid efflux
Parent terms: is a regulation of phospholipid efflux; is a positive regulation of phospholipid transport
Regulates: positively regulates phospholipid efflux
Aspect: biological process
Evidence codes: IEA electronic annotation; ISS sequence or structural similarity

Genes annotated directly (3):
- ABCA3 (ATP binding cassette subfamily A member 3): involved in, IEA
- APOA1 (apolipoprotein A1): involved in, ISS
- APOE (apolipoprotein E): involved in, IEA
